# Treacher Collins syndrome

Organism: Rattus norvegicus
Source: Rat Genome Database disease ontology annotations
Evidence codes: ISO sequence orthology; ISS sequence or structural similarity

A syndrome that is characterized by bilateral and symmetric downslanting palpebral fissures, malar hypoplasia, micrognathia, and external ear abnormalities.

Genes annotated directly (2):
- Polr1d (RNA polymerase I and III subunit D): ISO from ClinVar
- Tcof1 (treacle ribosome biogenesis factor 1): ISO from ClinVar PMID:22317976; ISO PMID:9096354; ISS from MouseDO

Further genes annotated to more specific terms (3):
Polr1c Polr1b Tgm1

Identifier: DOID:2908
Synonyms: Franceschetti syndrome; Mandibulofacial Dysostosis (MFD1); MFD1; TCS
Parent terms: is a autosomal dominant disease; is a syndrome; is a Mandibulofacial Dysostosis
Child terms with annotated genes: Treacher Collins syndrome 1 (2); Treacher Collins syndrome 2 (1); Treacher Collins syndrome 3 (1); Treacher Collins syndrome 4 (1)
